Polymerase switching on the C-strand of the telomere
Rattus norvegicus, Reactome, Enrichment Map gene sets

Identifier: R-RNO-174411.1
Note: members projected from human orthologs

Genes (26):
Acd, Chtf18, Chtf8, Ctc1, Dscc1, Pcna, Pola1, Pola2, Pold1, Pold2, Pold3, Pold4, Pot1, Prim1, Prim2, Rfc1, Rfc2, Rfc3, Rfc4, Rfc5, Stn1, Ten1, Terf1, Terf2, Terf2ip,
Tinf2
